Organism: Homo sapiens
Source: Harmonizome dataset GeneRIF Biological Term Annotations
Set type: biological term
Association: gene-biological term associations from literature-supported statements describing functions of genes
Measurement: association by literature curation

Genes (326):
PPP1R1B KRT81 CSF3 EBAG9 EGFR MRE11 ATR TOP2A COL3A1 TMEM67 KRT6A FOXP3 BMPR2 BRCA1 FXN LTF SLC6A4 NSD2 SLCO1B3 STAT3 FGFR2 GREB1 TGFB1 RBM4 KRAS
AQP4 CEBPA BECN1 KCNK2 NF1 CDKN1B IL6 CRYGS KLF4 MAP3K8 SLC26A4 EML4 YY1 PSMD9 TGS1 PTPRN EXOSC10 APOC1 MBL2 HLA-DRB1 MAP3K7 CYP1B1 SLC5A5 NTF3 TREX1
ATP1A2 PER3 DPYD ERBB3 CD68 MT-ND4 PID1 SERPINE1 FGF2 DIABLO GJA1 CLU CBS TFF2 KCNN3 HSPA4 PAK1 CYP2D6 ST14 APEX1 MS4A1 POMC XRCC6 ABRAXAS1 LCK
TIMP1 TNFRSF1B CXCL10 FGF1 XPO5 PRR13 IL7 GCNT1 KIR2DL2 CLPTM1L KCNE2 GDF5 PIK3CA FSHR SLC28A3 NRAS KIR2DS2 PSEN1 CCND1 APOE PAGR1 CNKSR3 TNF GNB3 KCNE1
CASP3 IL10 WT1 TNFRSF1A HAVCR2 FGB TNFSF13 BMI1 RECQL HLA-DQA1 UBD IKBKB PDGFRA TARDBP IL21 HLA-B SRGAP2 FTL LMNB2 IAPP HCN1 TTN ATXN10 IL1B SPARC
BCL2L11 CCN2 CD44 HMOX1 LHB MYB BCL3 CXCR2 BUB1B GCH1 ADH1B MSLN PRKN MDM2 MMP9 RB1 PPP1R14D SELE SERPINA1 HIF1A IL12A BRAF VHL PHLPP1 TERT
BAX PRUNE2 STAT1 TLR4 GBF1 STAT5B ATXN8OS AKT1 ABO TOB1 CXCL12 GLYCTK ERCC1 ABCF2 CETP THBS1 LEP ERBB2 GNAS IL12RB2 XRCC5 ITGAD BDNF COQ2 F2R
MIR146A NOS3 CYP3A5 ABCB1 MMP1 CTTN SELL PPARG GSTP1 ADIPOQ SCRIB HLA-DQB2 ANKRD1 ALK CDKN2A TRIP6 TGIF1 RET AMH BRCA2 FLOT1 MYC CLINT1 CHEK2 PSMB1
CD1D FGF23 ERCC2 SMARCA4 ROCK1 RPA1 PLSCR1 HGF SHMT1 CAV1 STAB2 CFTR XRCC1 MMP8 PPP2R2B ERCC5 CYP2J2 DMTF1 TRPS1 CDC42 KCNH2 HNRNPC NPM1 FCRL2 RETNLB
MMP14 XPO1 AZGP1 PON1 SERPINB5 KDR AGO2 TAPBPL ESR1 F2 QSOX1 RHOA CEACAM5 SKI IKBKG AQP5 KRT5 BAG1 STAT4 AURKA TMCO5A MTHFR KCNC1 KLRC1 CCR5
POT1 PRMT1 PTX3 CD276 BMAL1 AR CGA TOMM40 PTAFR CROT PTEN ESR2 FLT3 XRCC4 MAP2K4 SPP1 TLR2 MKS1 FMR1 S100A2 SLC6A3 MAPK3 CTNNB1 RXFP1 PTGS2
SCN5A KLF1 TP53 SLC29A1 LEPR SHBG TNFSF13B GSPT1 CD14 SPPL2B XPA APP PARP1 PDYN SURF1 DDIT3 MAPT DMPK MGMT LHCGR SLC10A4 KISS1 IDH1 ALDH1A1 IGF1R
BCL2 KCNQ1 KCNJ2 HSD11B2 KCTD11 FLG GUCY2C DCK ID2 NPPB MTOR PIN4 CCL17 LIG4 TNNT2 HTT EIF2AK2 SLC31A1 GALC CLOCK ACVR1 PRKAA1 RELA EGLN1 TERC
TYMS

Gene list: longer
